Organism: Homo sapiens
Source: GenCC gene-disease validity submissions

Genes (1):
- GRIA1 (glutamate ionotropic receptor AMPA type subunit 1): limited (autosomal recessive, Ambry Genetics); limited (unknown, Labcorp Genetics (formerly Invitae)) PMID:23033978; limited (autosomal recessive, PanelApp Australia) PMID:23033978 PMID:24896178

Disease: intellectual developmental disorder, autosomal recessive 76
Identifier: MONDO:0030968
